# microtubule cytoskeleton organization

Organism: Danio rerio
Source: Gene Ontology annotations
Aspect: biological process
Evidence codes: IBA biological aspect of ancestor; IEA electronic annotation; IMP mutant phenotype; ISS sequence or structural similarity

A process that is carried out at the cellular level which results in the assembly, arrangement of constituent parts, or disassembly of cytoskeletal structures comprising microtubules and their associated proteins.

Genes annotated directly (6):
- aurkb (aurora kinase B): acts upstream of or within, IMP PMID:19543364
- cetn4 (centrin 4): acts upstream of or within, IMP PMID:19766571 | involved in, IBA
- dchs1b (dachsous cadherin-related 1b): acts upstream of or within, IMP PMID:26160902
- kifbp (kinesin family binding protein): acts upstream of or within, IMP PMID:18192286 | involved in, IBA
- spast (spastin): acts upstream of or within, IMP PMID:26744324 | involved in, IEA
- ttc28 (tetratricopeptide repeat domain 28): acts upstream of or within, IMP PMID:29738714

Genes annotated directly: involved in, ISS (4):
bccip, clasp2, camsap1b, gapdh

Genes annotated directly: involved in, IBA (35):
- atat1 (alpha tubulin acetyltransferase 1)
- atxn7 (ataxin 7)
- calml4b (calmodulin like 4b)
- cdc14ab (cell division cycle 14Ab)
- cdc14b (cell division cycle 14B)
- cetn2 (centrin 2)
- cgnb (cingulin b)
- dync1li1 (dynein, cytoplasmic 1, light intermediate chain 1)
- dync1li2 (dynein, cytoplasmic 1, light intermediate chain 2)
- efcab11 (EF-hand calcium binding domain 11)
- haus6 (HAUS augmin like complex subunit 6)
- map2 (microtubule-associated protein 2)
- mark2a (MAP/microtubule affinity-regulating kinase 2a)
- mark2b (MAP/microtubule affinity-regulating kinase 2b)
- mark3a (MAP/microtubule affinity-regulating kinase 3a)
- mark3b (MAP/microtubule affinity-regulating kinase 3b)
- mark4a (MAP/microtubule affinity-regulating kinase 4a)
- mark4b (MAP/microtubule affinity-regulating kinase 4b)
- pard3ba (par-3 family cell polarity regulator beta a)
- pard3bb (par-3 family cell polarity regulator beta b)
- ppp2r3c (protein phosphatase 2, regulatory subunit B'', gamma)
- si:ch211-114n24.6 (si:ch211-114n24.6)
- sik3 (SIK family kinase 3)
- spata7 (spermatogenesis associated 7)
- tbcc (tubulin folding cofactor C)
- tbce (tubulin folding cofactor E)
- tbcelb (tubulin folding cofactor E-like b)
- ttll4 (tubulin tyrosine ligase-like family, member 4)
- ttll9 (tubulin tyrosine ligase-like family, member 9)
- tuba1b (tubulin, alpha 1b)
- tuba1c (tubulin, alpha 1c)
- tubb1 (tubulin, beta 1 class VI)
- tubb2b (tubulin, beta 2b)
- tubb6 (tubulin, beta 6 class V)
- tube1 (tubulin, epsilon 1)

Genes annotated directly: involved in, IEA (18):
dst, katna1, katnal1, map10, map1ab, map1sa, map6a, map6b, map6d1, map7b, map7d1a, map7d2b, nusap1, prc1b, prc2, si:ch73-281i18.3, si:ch73-281i18.4, tubgcp3

Genes annotated directly: involved in, IEA; IBA (6):
map1aa, map7a, map7d1b, map7d3, map7d2a, map1sb

Further genes annotated to more specific terms (184):
spdl1, csnk1da, bicd1a, si:dkey-121a11.3, dnah3, dnal1, pierce1, haus2, nuf2, wtip, ptpa, plk4, dnaaf2, cfap157, ccdc13, mtcl1, cdk5rap2, clxn, mapre3a, cep126, sdccag8, pde4dip, camsap2a, lzts2a, katnal2,
gas2l1, si:ch211-140l13.3, dctn1b, cplane2, clip2, rgs14a, mapre1b, prkci, cfap46, cep63, diaph2, camsap3, sass6, dnah12, ruvbl2, kif2c, abraxas2, ift88, cep20, si:ch73-95l15.5, ndel1b, cep57l1, znf207a, vangl2, map9,
pafah1b1a, rhoab, rbm14b, hook1, arhgef10, trim46b, cfap20, dnaaf1, drc1, rp1l1a, tppp3, dnah7, meig1, odad3, dnai2b, zgc:66447, cenpe, pcm1, clstn1, ttc12, stil, rsph9, numa1, ttll3, mapre1a,
kif11, trim46a, si:dkey-243i1.1, csnk1db, cep19, drc2, cfap53, dnaaf10, slain2, spire2, cfap43, cntrob, drc4, wrap73, cep72, stk36, drc9, pih1d1, rttn, ntmt1, hoxb1b, rp1l1b, daw1, haus3, ewsr1a,
kif23, stmn3, tppp2, cep43, llgl1, clip3, poc1b, ccdc61, ndc80, dzip1, ift56, spag1a, tacc2, ttll6, tpx2, znf207b, zmynd10, mapre3b, llgl2, pafah1b1b, dctn6, rsph4a, ccdc40, lrrc23, ccser2b,
usp33, odad4, cep41, fignl2, kiz, cfap65, abraxas1, ccdc88c, cep131, hook3, pih1d2, ttll1, hook2, stmn2a, ruvbl1, ccdc88b, wnt11f2, haus1, armc2, katnb1, si:ch211-13f8.1, dctn2, afg2b, dnaaf3l, apc,
cep135, dync1i2a, ckap5, spag16, gas2l2, ndel1a, fign, chordc1b, cp110, irag2, aspm, ccdc69, tpgs1, ccdc39, haus4, jhy, spire1a, cfap206, dnaaf11, stmnd1, vcp, cep350, nckap5l, mzt1, lzts2b,
cep192, tbc1d32, plk2a, cript, scrib, spice1, tacc1, ppp2r1ba, dnai4

Identifier: GO:0000226
Synonyms: microtubule cytoskeleton organisation
Parent terms: is a cytoskeleton organization; is a microtubule-based process
Child terms with annotated genes: microtubule bundle formation (66); microtubule nucleation (9); spindle organization (60); establishment or maintenance of microtubule cytoskeleton polarity (2); microtubule organizing center organization (33); microtubule polymerization or depolymerization (20); cytoplasmic microtubule organization (19); microtubule anchoring (8); microtubule severing (9); establishment of spindle localization (24); microtubule cytoskeleton organization involved in mitosis (53)
